Disease: hypermanganesemia with dystonia 2
Species: Homo sapiens
Database: Alliance of Genome Resources disease annotations
Description: A hypermanganesemia with dystonia that is characterized predominantly by loss of motor milestones in the first years of life and has material basis in homozygous mutation in the SLC39A14 gene on chromosome 8p21.
Identifier: DOID:0080537
Synonyms: HMNDYT2
Parent terms: is a hypermanganesemia with dystonia
Evidence codes: IAGP association of genotype and phenotype

Associated genes (1):
- SLC39A14 (solute carrier family 39 member 14): implicated, IAGP
